# diphthamide deficiency syndrome 1

Organism: Saccharomyces cerevisiae S288C
Source: Alliance of Genome Resources disease annotations
Evidence codes: IEA electronic annotation

A diphthamide deficiency syndrome that has material basis in homozygous or compound heterozygous mutation in the DPH1 gene on chromosome 17p13.3.

Associated genes (1):
- DPH1 (2-(3-amino-3-carboxypropyl)histidine synthase): implicated via orthology, IEA based on DPH1 (Hsa), Dph1 (Mmu)

Identifier: DOID:0070477
Synonyms: DEDSSH1; developmental delay with short stature, dysmorphic facial features, and sparse hair 1; developmental delay with short stature, dysmorphic features, and sparse hair; DPH1-RELATED CONDITION; DPH1 syndrome; Loucks-Innes syndrome
Parent terms: is a diphthamide deficiency syndrome; is a syndrome; is a Growth Disorders; is a Psychomotor Disorders; is a Craniofacial Abnormalities
